# Bilateral postaxial polydactyly

Organism: Homo sapiens
Source: Human Phenotype Ontology gene annotations

Genes with this phenotype in their diseases (5):
- CILK1 (ciliogenesis associated kinase 1): Cranioectodermal dysplasia 6 (OMIM:621337, 1/1)
- GLI2 (GLI family zinc finger 2): postaxial polydactyly-anterior pituitary anomalies-facial dysmorphism syndrome (OMIM:615849, 1/1)
- GLI3 (GLI family zinc finger 3): Pallister-Hall syndrome (ORPHA:672, frequent)
- MEGF8 (multiple EGF like domains 8): MEGF8-related Carpenter syndrome (OMIM:614976, 1/5)
- NEK1 (NIMA related kinase 1): orofaciodigital syndrome II (OMIM:252100)

Identifier: HP:0006136
Parent terms: is a Postaxial hand polydactyly
